# MP:0008008 early cellular replicative senescence

Organism: Mus musculus
Source: Enrichr library MGI Mammalian Phenotype 2017
Set type: genes associated with a phenotype

Genes (41):
- Oga (O-GlcNAcase)
- Phc2 (polyhomeotic 2)
- Terf1 (telomeric repeat binding factor 1)
- Cdk5rap2 (CDK5 regulatory subunit associated protein 2)
- Sirt6 (sirtuin 6)
- Tert (telomerase reverse transcriptase)
- Bub1b (BUB1B, mitotic checkpoint serine/threonine kinase)
- Ncoa4 (nuclear receptor coactivator 4)
- Kmt2a (lysine (K)-specific methyltransferase 2A)
- Rad9b (RAD9 checkpoint clamp component B)
- Kdm5a (lysine demethylase 5A)
- Ubc (ubiquitin C)
- Gnl3 (guanine nucleotide binding protein nucleolar 3)
- Patz1 (POZ (BTB) and AT hook containing zinc finger 1)
- Ctc1 (CTS telomere maintenance complex component 1)
- Cdc14b (CDC14 cell division cycle 14B)
- Ep300 (E1A binding protein p300)
- Atr (ataxia telangiectasia and Rad3 related)
- Brca1 (breast cancer 1, early onset)
- Skil (SKI-like proto-oncogene)
- Ercc1 (excision repair cross-complementing rodent repair deficiency, complementation group 1)
- Ewsr1 (Ewing sarcoma breakpoint region 1)
- Prmt6 (protein arginine N-methyltransferase 6)
- Rtel1 (regulator of telomere elongation helicase 1)
- TP63
- Ybx1 (Y box protein 1)
- Eloa (elongin A)
- Pa2g4 (proliferation-associated 2G4)
- Bmi1 (Bmi1 proto-oncogene, polycomb ring finger)
- Atmin (ATM interactor)
- Trim27 (tripartite motif-containing 27)
- Bub1 (BUB1, mitotic checkpoint serine/threonine kinase)
- Xrcc6 (X-ray repair cross complementing 6)
- Scmh1 (Scm polycomb group homolog 1)
- Zfp277 (zinc finger protein 277)
- Brip1 (BRCA1 interacting protein C-terminal helicase 1)
- Mcm9 (minichromosome maintenance 9 homologous recombination repair factor)
- Ppp1r13l (protein phosphatase 1, regulatory subunit 13 like)
- Cks1b (CDC28 protein kinase 1b)
- Clpp (caseinolytic mitochondrial matrix peptidase proteolytic subunit)
- Cul7 (cullin 7)
